Organism: Canis lupus familiaris
Source: Gene Ontology annotations
Aspect: biological process
Evidence codes: IEA electronic annotation

Genes annotated directly: involved in, IEA (18):
KREMEN1 GREM1 SALL1 TAF10 PRICKLE1 VPS54 LRP4 RSPO2 NOG INTU COMP NPR2 GLI3 MAP3K20 CHD7 WNT3 FERMT2 RSPO4

Further genes annotated to more specific terms (20):
- BMP4 (bone morphogenetic protein 4)
- CTNNB1 (catenin beta 1)
- HDAC1 (histone deacetylase 1)
- KDF1 (keratinocyte differentiation factor 1)
- MSX1 (msh homeobox 1)
- NIPBL (NIPBL cohesin loading factor)
- OSR1 (odd-skipped related transcription factor 1)
- PCSK5 (proprotein convertase subtilisin/kexin type 5)
- SALL3 (spalt like transcription factor 3)
- SEMA3C (semaphorin 3C)
- SMAD4 (SMAD family member 4)
- SP9 (Sp9 transcription factor)
- TBX2 (T-box transcription factor 2)
- TBX4 (T-box transcription factor 4)
- TBX5 (T-box transcription factor 5)
- TFAP2B (transcription factor AP-2 beta)
- TGFB2 (transforming growth factor beta 2)
- TMEM107 (transmembrane protein 107)
- TWIST1 (twist family bHLH transcription factor 1)
- ZNF219 (zinc finger protein 219)

GO term: limb development
The process whose specific outcome is the progression of a limb over time, from its formation to the mature structure. A limb is an appendage of an animal used for locomotion or grasping. Examples include legs, arms or some types of fin.
Identifier: GO:0060173
Synonyms: paired limb/fin development
Parent terms: is a appendage development
Child terms with annotated genes: limb morphogenesis (26); nail development (2); deltoid tuberosity development (1); limb epidermis development (1)
